# SAPHO SYNDROME

Organism: Homo sapiens
Source: Enrichr library GWAS Catalog 2025
Set type: genes mapped to variants associated with a trait
Resource: https://www.ebi.ac.uk/gwas

Genes (9):
- APBA2 (amyloid beta precursor protein binding family A member 2)
- CACNG4 (calcium voltage-gated channel auxiliary subunit gamma 4)
- CDC25B (cell division cycle 25B)
- CDC42BPA (CDC42 binding protein kinase alpha)
- CLIP2 (CAP-Gly domain containing linker protein 2)
- FBXO17 (F-box protein 17)
- N4BP3 (NEDD4 binding protein 3)
- PAPLN (papilin, proteoglycan like sulfated glycoprotein)
- PEX16 (peroxisomal biogenesis factor 16)
